Disease: Pancreatic Intraepithelial Neoplasia
Species: Rattus norvegicus
Database: Rat Genome Database disease ontology annotations
Description: A histologically well-defined precursor to invasive ductal adenocarcinoma of the pancreas.
Identifier: DOID:9004078
Synonyms: PanIN
Parent terms: is a pancreatic cancer
Evidence codes: ISO sequence orthology

Genes annotated directly (7):
- Dnmt1 (DNA methyltransferase 1): ISO PMID:19424621
- Hdac1 (histone deacetylase 1): ISO PMID:19424621
- Cbx7 (chromobox 7): disease progression, ISO PMID:20185297
- Agr2 (anterior gradient 2, protein disulphide isomerase family member): ISO PMID:19714807
- Bmi1 (BMI1 proto-oncogene, polycomb ring finger): ISO PMID:19585519
- Ccnd1 (cyclin D1): ISO PMID:12882690 | disease progression, ISO PMID:11751405
- Ikbkb (inhibitor of nuclear factor kappa B kinase subunit beta): disease progression, ISO PMID:22056382 | severity, ISO PMID:22406536
